Organism: Homo sapiens
Source: Enrichr library Rummagene transcription factors
Set type: gene sets mined from supplementary tables of open-access papers
Resource: https://rummagene.com/

Genes (227):
ADM, AKIP1, AMPD3, ANO9, AP2A2, APBB1, ARFIP2, ART1, ART5, ASCL2, ASCL3, B4GALNT4, BET1L, BMAL1, BRSK2, BTBD10, CALCA, CARS1, CAVIN3, CCKBR, CD151, CD81, CDHR5, CDKN1C, CEND1,
CHID1, CHRNA10, CNGA4, COPB1, CRACR2B, CSNK2A1, CSNK2A3, CTR9, CTSD, CYB5R2, CYP2R1, DCHS1, DEAF1, DENND2B, DENND5A, DKK3, DNHD1, DRD4, DUSP8, EIF3F, EIF4G2, EPS8L2, FAR1, FHIP1B, GALNT18,
GATD1, HBB, HBD, HBE1, HBG1, HBG2, HPX, HRAS, IFITM1, IFITM10, IFITM2, IFITM3, IFITM5, IGF2, ILK, INS, INSC, IPO7, IRAG1, IRF7, KCNQ1, KRTAP5-10, KRTAP5-2, KRTAP5-4, KRTAP5-5,
KRTAP5-7, LMNTD2, LMO1, LRRC56, LSP1, LYVE1, MICAL2, MOB2, MRGPRE, MRGPRG, MRPL17, MRPL23, MUC2, MUC5B, MUC6, NAP1L4, NLRP10, NLRP14, NLRP6, NRIP3, NUP98, OLFML1, OR10A2, OR10A4, OR10A5,
OR10A6, OR2AG1, OR2AG2, OR2D2, OR2D3, OR51A7, OR51B2, OR51B4, OR51B6, OR51D1, OR51E1, OR51E2, OR51F1, OR51F2, OR51G1, OR51G2, OR51I1, OR51I2, OR51M1, OR51Q1, OR51S1, OR51T1, OR51V1, OR52A5, OR52B2,
OR52B4, OR52D1, OR52E2, OR52E4, OR52E6, OR52E8, OR52H1, OR52I1, OR52I2, OR52J3, OR52K1, OR52K2, OR52L1, OR52L2P, OR52M1, OR52N2, OR52N4, OR52N5, OR52R1, OR52W1, OR56A3, OR56A5, OR56B1, OR56B4, OR5P2,
OR5P3, OR6A2, OSBPL5, OVCH2, PARVA, PDE3B, PGAP2, PGGHG, PHLDA2, PHRF1, PIDD1, PKP3, PNPLA2, POLR2L, PPFIBP2, PSMA1, PSMD13, PTDSS2, PTH, RASSF10, RASSF7, RBMXL2, RHOG, RIC3, RIC8A,
RNF141, RNH1, RPL27A, RPLP2, RRAS2, RRM1, RRP8, SBF2, SCGB1C1, SCGB1C2, SCT, SCUBE2, SIGIRR, SIRT3, SLC25A22, SLC67A1, SMPD1, SPON1, STIM1, STK33, SWAP70, SYT8, SYT9, TAF10, TALDO1,
TEAD1, TH, TIMM10B, TMEM41B, TMEM80, TMEM9B, TNNI2, TNNT3, TOLLIP, TPP1, TRIM21, TRIM3, TRIM34, TRIM6, TRIM66, TRIM68, TRPM5, TSPAN32, TSPAN4, TSSC4, TUB, UBQLN3, UBQLNL, USP47, WEE1,
ZBED5, ZNF143

Gene list: PMC8046804-41467 2021 22478 MOESM11 ESM.xlsx-Del AA-TCGA-Unnamed 25 TEAD1
Study: PMC8046804
